# meiotic nuclear membrane microtubule tethering complex

Organism: Canis lupus familiaris
Source: Gene Ontology annotations
Aspect: cellular component
Evidence codes: IBA biological aspect of ancestor; IEA electronic annotation

A nuclear membrane protein complex which connects the nuclear outer and inner membranes together, and links links the nuclear lumen to cytoplasmic microtubules during meiosis.

Genes annotated directly (4):
- KASH5 (KASH domain containing 5): part of, IEA; IBA
- SYNE1 (spectrin repeat containing nuclear envelope protein 1): part of, IEA
- SYNE2 (spectrin repeat containing nuclear envelope protein 2): part of, IEA
- SYNE4 (spectrin repeat containing nuclear envelope family member 4): part of, IEA; IBA

Genes annotated directly: part of, IBA; IEA (7):
- CLMN (calmin)
- SPAG4 (sperm associated antigen 4)
- SUN1 (Sad1 and UNC84 domain containing 1)
- SUN2 (Sad1 and UNC84 domain containing 2)
- SUN3 (Sad1 and UNC84 domain containing 3)
- SUN5 (Sad1 and UNC84 domain containing 5)
- SYNE3 (spectrin repeat containing nuclear envelope family member 3)

Identifier: GO:0034993
Synonyms: LINC complex; LInker of Nucleoskeleton and Cytoskeleton complex; SUN-KASH complex
Parent terms: is a nuclear membrane microtubule tethering complex; part of microtubule organizing center attachment site
